# MATK (megakaryocyte-associated tyrosine kinase)

Organism: Homo sapiens
Source: KEA3, BioGRID 2021 library
Content: binding partners from BioGRID

Interacting proteins (30):
- EWSR1 (EWS RNA binding protein 1)
- CACNA1A (calcium voltage-gated channel subunit alpha1 A)
- HSP90AA1 (heat shock protein 90 alpha family class A member 1)
- ILK (integrin linked kinase)
- KIT (KIT proto-oncogene, receptor tyrosine kinase)
- ERBB2 (erb-b2 receptor tyrosine kinase 2)
- ERBB4 (erb-b2 receptor tyrosine kinase 4)
- EGFR (epidermal growth factor receptor)
- MYC (MYC proto-oncogene, bHLH transcription factor)
- HSPA5 (heat shock protein family A (Hsp70) member 5)
- SMURF1 (SMAD specific E3 ubiquitin protein ligase 1)
- AR (androgen receptor)
- NOC3L (NOC3 like DNA replication regulator)
- PXN (paxillin)
- HSPA9 (heat shock protein family A (Hsp70) member 9)
- BRCA1 (BRCA1 DNA repair associated)
- AKT1 (AKT serine/threonine kinase 1)
- NTRK1 (neurotrophic receptor tyrosine kinase 1)
- LRRK1 (leucine rich repeat kinase 1)
- PTPRD (protein tyrosine phosphatase receptor type D)
- FRS3 (fibroblast growth factor receptor substrate 3)
- MATK (megakaryocyte-associated tyrosine kinase)
- ERBB3 (erb-b2 receptor tyrosine kinase 3)
- CD36 (CD36 molecule (CD36 blood group))
- IGF1R (insulin like growth factor 1 receptor)
- MET (MET proto-oncogene, receptor tyrosine kinase)
- LRRK2 (leucine rich repeat kinase 2)
- SIRPA (signal regulatory protein alpha)
- CSK (C-terminal Src kinase)
- SRC (SRC proto-oncogene, non-receptor tyrosine kinase)
